Organism: Gallus gallus
Source: Gene Ontology annotations
Aspect: molecular function
Evidence codes: IEA electronic annotation

Genes annotated directly (1):
- BLMH (bleomycin hydrolase): enables, IEA

GO term: cysteine-type aminopeptidase activity
Catalysis of the hydrolysis of a single N-terminal amino acid residue from a polypeptide chain by a mechanism in which the sulfhydryl group of a cysteine residue at the active center acts as a nucleophile.
Identifier: GO:0070005
Parent terms: is a aminopeptidase activity; is a cysteine-type exopeptidase activity
